Organism: Xenopus laevis
Source: Alliance of Genome Resources disease annotations
Evidence codes: IEA electronic annotation

Associated genes (1):
- tp53rk.S (TP53 regulating kinase S homeolog): implicated via orthology, IEA based on TP53RK (Hsa)

Disease: Galloway-Mowat syndrome 4
A Galloway-Mowat syndrome that has material basis in homozygous or compound heterozygous mutation in the TP53RK gene on chromosome 20q13.
Identifier: DOID:0080246
Synonyms: GAMOS4; TP53RK-RELATED CONDITION
Parent terms: is a autosomal recessive disease; is a Galloway-Mowat syndrome
